Organism: Homo sapiens
Source: MSigDB 2026.2.Hs, KEGG MEDICUS pathways

Members (22):
- CDK5 (cyclin dependent kinase 5)
- CDK5R1 (cyclin dependent kinase 5 regulatory subunit 1)
- DCX (doublecortin)
- NES (nestin)
- SEMA3A (semaphorin 3A)
- TUBA1A (tubulin alpha 1a)
- TUBA1B (tubulin alpha 1b)
- TUBA1C (tubulin alpha 1c)
- TUBA3C (tubulin alpha 3c)
- TUBA3D (tubulin alpha 3d)
- TUBA3E (tubulin alpha 3e)
- TUBA4A (tubulin alpha 4a)
- TUBA8 (tubulin alpha 8)
- TUBB (tubulin beta class I)
- TUBB1 (tubulin beta 1 class VI)
- TUBB2A (tubulin beta 2A class IIa)
- TUBB2B (tubulin beta 2B class IIb)
- TUBB3 (tubulin beta 3 class III)
- TUBB4A (tubulin beta 4A class IVa)
- TUBB4B (tubulin beta 4B class IVb)
- TUBB6 (tubulin beta 6 class V)
- TUBB8 (tubulin beta 8 class VIII)

Gene set: KEGG_MEDICUS_REFERENCE_SEMA3A_DCX_AXON_GUIDANCE_SIGNALING
Pathway Definition from KEGG: SEMA3A -> NES == (CDK5+CDK5R1) -| DCX == (TUBA+TUBB). SEMA3A-DCX axon guidance signaling. Pathway ID: N01857. Pathway type: Reference. Pathway class: nt06541 Cytoskeleton in neurons.
Exact source: N01857
